FAD transmembrane transporter activity
Macaca mulatta, Gene Ontology annotations

Enables the directed movement of flavin-adenine dinucleotide (FAD) from one side of a membrane to the other. FAD forms the coenzyme of the prosthetic group of various flavoprotein oxidoreductase enzymes, in which it functions as an electron acceptor by being reversibly converted to its reduced form.

Identifier: GO:0015230
Synonyms: flavin adenine dinucleotide transmembrane transporter activity; flavin-adenine dinucleotide transmembrane transporter activity
Parent terms: is a nucleotide transmembrane transporter activity
Aspect: molecular function
Evidence codes: IBA biological aspect of ancestor; IEA electronic annotation

Genes annotated directly (2):
- SLC25A32 (solute carrier family 25 member 32): enables, IBA; IEA
- SLC25A17 (solute carrier family 25 member 17): enables, IEA; IBA
